Organism: Escherichia coli K-12
Source: Gene Ontology annotations
Aspect: biological process
Evidence codes: IEA electronic annotation

Genes annotated directly (1):
- minE (Z-ring positioning protein MinE): involved in, IEA

Further genes annotated to more specific terms (1):
- slmA (nucleoid occlusion factor SlmA)

GO term: regulation of division septum assembly
Any process that modulates the frequency, rate or extent of division septum formation. Division septum formation is the assembly and arrangement of a septum that spans the plasma membrane interface between progeny cells following cytokinesis.
Identifier: GO:0032955
Synonyms: regulation of division septum formation
Parent terms: is a regulation of cell septum assembly
Regulates: regulates division septum assembly
Child terms with annotated genes: negative regulation of division septum assembly (1)
